TBX1 (T-box transcription factor 1)
Homo sapiens, TransmiR v3, literature

Activated microRNAs (3):
- hsa-mir-200a: HeLa, ChIP, Luciferase reporter assay; PMID 36418889
- hsa-mir-200b: HeLa, ChIP, Luciferase reporter assay; PMID 36418889
- hsa-mir-429: HeLa, ChIP, Luciferase reporter assay; PMID 36418889

Repressed microRNAs (1):
- hsa-mir-96: PMID 25556186
